Gene list: 1,8-dinitropyrene
Species: Homo sapiens
Database: Harmonizome dataset CTD Gene-Chemical Interactions
Description: A pyrene that has formula C16H8N2O4. (Chemical Entities of Biological Interest Ontology, CHEBI_34069)
Link: http://ctdbase.org/detail.go?type=chem&acc=C033310
Set type: chemical
Association: gene-chemical associations by manual literature curation
Measurement: association by literature curation

Genes (7):
- AKT1 (AKT serine/threonine kinase 1)
- BID (BH3 interacting domain death agonist)
- CYP1A1 (cytochrome P450 family 1 subfamily A member 1)
- CYP1A2 (cytochrome P450 family 1 subfamily A member 2)
- CYP1B1 (cytochrome P450 family 1 subfamily B member 1)
- NQO1 (NAD(P)H quinone dehydrogenase 1)
- POR (cytochrome p450 oxidoreductase)
